antigen processing and presentation of endogenous peptide antigen via MHC class Ib via ER pathway, TAP-dependent
Mus musculus, Gene Ontology annotations

The process in which an antigen-presenting cell expresses a peptide antigen of endogenous origin on its cell surface in association with an MHC class Ib protein complex following intracellular transport via a TAP (transporter associated with antigen processing) pathway. The peptide is typically a fragment of a larger endogenous protein which has been degraded within the cell and is dependent on TAP transport from the cytosol to ER for association with the MHC class Ib molecule. Class Ib here refers to non-classical class I molecules, such as those of the HLA-E gene family.

Identifier: GO:0002489
Synonyms: endogenous peptide antigen processing and presentation via MHC class Ib via ER pathway, TAP-dependent; TAP-dependent antigen processing and presentation of endogenous peptide antigen via MHC class Ib via ER pathway; TAP-dependent endogenous peptide antigen processing and presentation via MHC class Ib via ER pathway
Parent terms: is a antigen processing and presentation of endogenous peptide antigen via MHC class Ib via ER pathway
Aspect: biological process
Evidence codes: IDA direct assay; IEA electronic annotation; ISO sequence orthology

Genes annotated directly (2):
- Tap2 (transporter 2, ATP-binding cassette, sub-family B (MDR/TAP)): acts upstream of or within, IDA PMID:1538753 | involved in, IEA; ISO
- H2-T23 (histocompatibility 2, T region locus 23): acts upstream of or within, IDA PMID:1538753
